Disease: factor XII deficiency
Species: Xenopus laevis
Database: Alliance of Genome Resources disease annotations
Description: A blood coagulation disease that is characterized by prolonged PTT time without clinical symptoms, and has material basis in a mutation in the F12 gene on chromosome 5q33.
Identifier: DOID:2231
Synonyms: Coagulation Factor 12 Deficiency; F12 deficiency; factor 12 deficiencies; Factor 12 Deficiency; factor XII deficiencies; factor XII deficiency disease
Parent terms: is a autosomal recessive disease; is a hemorrhagic disease; is a Inherited Blood Coagulation Disease; is a Coagulation Protein Disorders
Evidence codes: IEA electronic annotation

Associated genes (1):
- f12.L (coagulation factor 12 (Hageman factor) L homeolog): implicated via orthology, IEA based on F12 (Hsa)
